# B cell, Heart

Organism: Mus musculus
Source: CellMarker 2.0
Tissue: Heart
Condition: normal

Marker genes (5):
- Cd79a (CD79A antigen (immunoglobulin-associated alpha)): experiment (PMID 30912746, 32431172, 35222420)
- Ly6d (lymphocyte antigen 6 family member D): experiment (PMID 35222420)
- Cd19 (CD19 antigen): experiment (PMID 31661975)
- Ptprc (protein tyrosine phosphatase receptor type C): reported as B220; experiment (PMID 31661975)
- Ms4a1 (membrane-spanning 4-domains, subfamily A, member 1): experiment (PMID 30912746)

Cell Ontology: CL:0000236
Papers: Single-cell expression profiling reveals dynamic flux of cardiac stromal, vascular and immune cells in health and injury. eLife 2019 (PMID 30912746) | Single-Cell Sequencing of Mouse Heart Immune Infiltrate in Pressure Overload-Driven Heart Failure Reveals Extent of Immune Activation. Circulation 2019 (PMID 31661975) | Single-Cell RNA Sequencing to Dissect the Immunological Network of Autoimmune Myocarditis. Circulation 2020 (PMID 32431172) | Single-Cell RNA Sequencing Identifies Intra-Graft Population Heterogeneity in Acute Heart Allograft Rejection in Mouse. Frontiers in immunology 2022 (PMID 35222420)
